Set: 3 methylglutaconic aciduria type I
Species: Homo sapiens
Database: Enrichr library Rare Diseases AutoRIF ARCHS4 Predictions
Set type: genes associated with a disease
Resource: https://amp.pharm.mssm.edu/geneshot/

Genes (200):
SLC25A4, SYNPO2L, APOBEC2, ASB2, JPH2, MYLK2, UCP3, CAND2, ART1, SYNPO, MACROD1, SEMA6C, CKMT2, ANKRD2, MLIP, SPEG, MYOM3, S100A1, SRPK3, STAC3, SMTNL1, YIPF7, FYCO1, MYOZ1, CSRP3,
HSPB6, STBD1, TMEM38A, SRL, MYH2, HSPB7, CMYA5, PRKAG3, LDB3, ASB11, PDLIM3, MYH1, PEBP4, GOT1, VGLL2, TACC2, NMRK2, SMYD1, TMEM52, DUSP29, KBTBD12, PLN, CA3, SGCA, PLPP7,
TRIM54, GAMT, ABRA, NDUFS1, XIRP1, HRC, NPY6RP, CTNNA3, COX6A2, CAP2, ACTN3, PRKAA2, KLHL40, CACNG1, KLHL38, PDLIM5, RP11-451G4.2, KLHL31, XIRP2, SH3BGR, TCEA3, AMPD1, LRRC14B, SYNM, HJV,
ZBTB47, PPP1R12B, FABP3, PGAM2, STYXL2, NEB, FXYD1, ASB15, HSPB2-C11orf52, AGL, TNNT3, CASQ1, CFL2, MSS51, ANKRD23, C10orf71, OGDH, TMOD4, ACTN2, FSD2, UNC45B, GYS1, NRAP, PYGM, MYBPC1,
CORO6, CLCN1, PERM1, MYH7, PPDPFL, CLIC5, PFKM, MYADML2, OBSCN, TRDN, PPP1R3C, KCNJ12, ART3, DUSP13B, PHKA1, COQ8A, FBXO40, WI2-1896O14.1, ATP2A1, ALPK3, MYL1, RBM24, CASQ2, TNNC1, TXLNB,
PFKFB1, LMOD2, LRRC39, MYOZ2, TNNT1, SHISA4, LRRC20, MYO18B, ENO3, LDHD, MYOM2, PPP1R3A, MYL11, ACO2, KIF1C, DCAF6, DHRS7C, HHATL, SCN4A, PDE4DIP, CH17-472G23.4, TRIM63, FITM1, RPL7P3, FHL1,
RP11-766F14.2, MYL3, SYPL2, TNNI1, JPH1, MYF6, SMPX, BIN1, SVIL, SGCG, CKM, MYH7B, KLHL41, ACTA1, AC013461.1, SMCO1, DES, MYOZ3, PGM1, FBP2, MYBPC2, HSPB8, TTN, NT5C1A, TNNI2,
MYOT, CAVIN4, LRRC2, MYPN, POPDC2, SLN, TCAP, PACSIN3, ADSS1, MYOM1, CACNA1S, SNTA1, FHL3, RPL3L, USP13, MB, MCRIP2, ITGB1BP2, ADPRHL1, ASB10, TNNC2, PROB1, SMTNL2, PTP4A3, GPD1L
